FOS (Fos proto-oncogene, AP-1 transcription factor subunit)
Homo sapiens, ChIP-Atlas target genes

Method: ChIP-seq peaks within 1 kb of the transcription start site, averaged over public experiments; at most 1,000 genes are listed

Genes ranked by mean peak score (1000):
STK40, MBNL2, MTRNR2L8, LMNA, GSN, MAPRE2, WDR74, MTRNR2L2, SPRED2, YJU2B, S100A2, EMP3, GET4, MSANTD3, POGLUT3, SLC25A45, AP5Z1, RTN4, SUN1, POLDIP3, SIRT4, CSRNP1, IFRD1, TTI2, TRIB1,
SLFN12, KCNMA1, PPP2R5B, DOLPP1, ARRDC4, CTNNAL1, DYNLL1, KMT2A, MAP2K3, C12orf57, VIM, SKA2, PRR11, PGP, P4HB, CNOT1, CHMP4B, YJU2, STAT6, COTL1, MPND, ERCC1, SULT1A4, SULT1A3, GLO1,
CELF1, FBXO5, AP3M2, ATP6V0D1, TNRC6B, NDST1, ZSCAN31, SP2, BABAM1, RPN2, EIF4E, MAF1, UBALD2, KIF1B, GBA1, SPATA12, SNX12, KRT80, RBM25, MEF2C, MROH8, ISG20, MAST2, ZNF77, LY6K,
NOCT, FADD, ZNF76, SERTAD1, TUBB4B, ALKBH7, TUBA1C, NME1-NME2, NME1, SPATC1L, RANBP6, EIF5, ARID4A, RFX1, CAMTA1, CNPY3, LAMP1, RGPD1, ATP5F1B, DNAJB4, PCGF5, RGPD2, CREB5, WASHC2A, NIBAN2,
KAT5, NFYC, FXYD2, BEST3, KLHL12, WASHC2C, CIC, HNRNPC, HGS, ARL16, UCKL1, ELF1, TMEM160, HBP1, IL7R, KHSRP, RBPJ, KAT7, ABHD2, H3-3B, TRMO, RBM27, MAP3K7CL, SLC25A19, WASF2,
RPLP0, ZNF8, TEDC1, BZW2, ILF2, ZBTB20, RIN1, SH2D5, MICALL2, HSPE1-MOB4, HSPE1, HSPD1, RNF13, LUC7L2, ARL14, SLC22A23, IARS1, RNF6, H2BC12, H2AC12, RPL24, GBE1, TEPSIN, NDUFAF8, PARP4,
RAB13, COQ8B, TMTC4, RFFL, RHOBTB2, PROSER3, LAMC1, HSCB, CHEK2, TLR6, GOT1, HRH1, HNRNPUL1, FER, CBX5, TES, TXNIP, MTHFR, CLCN7, CLCN6, YAP1, GATAD2A, NEU1, STIP1, EIF4A1,
SOD2, CDK4, TYK2, ZNF165, HEXA, HSPB6, PNPLA8, KCNAB2, DNM2, ALOXE3, CAPN2, RUVBL1, BRD2, SARAF, GPN1, CCDC121, MSANTD4, TMEM43, AXL, TRAF2, H2AC19, H2AC18, ZNF143, KAT6B, LIMK1,
RAB5B, LRCH4, TOP2A, SP1, SLC22A4, TAGLN2, CNOT3, PARP2, FAM204A, EFR3A, ENSA, SLC3A2, RAB30, BFSP1, KPNA4, LTN1, FEM1A, RAB11B, CCT7, TRAPPC3, GTF2H4, ZBTB38, ADGRG1, FBXO24, LINC02210-CRHR1,
KBTBD7, ZNF687, EIF2AK3, OSBP, HNRNPA1, SLC1A5, GLRX5, CCNL2, TDRKH, NEK2, G3BP1, ATP5MC1, DVL2, ANP32E, MTMR4, UBXN4, TBC1D15, SLC25A28, BMERB1, ANAPC5, B3GALNT2, ANKRD17, TTBK2, HMGCS1, NR1D1,
ZKSCAN1, MTMR12, VGLL4, RAI14, PPP6R3, TOM1, IL31RA, CALR, RRAGC, TDP1, SEC31A, PRDM10, HDGFL2, PRRC2B, FOSL2, ABCB8, PRADC1, RERE, MCC, ING1, S100A16, PKD1L2, KRT18, KMT5C, ARL14EPL,
DDX39A, PABPN1, H2AZ2, THAP9, RAD9A, FDFT1, GBP2, DAZAP2, DHRS9, ARHGAP19, NMT1, DCAKD, H2BC11, H2AC11, SEPTIN9, RNF34, SLX1B, SLX1A, BOLA2B, BOLA2, LARP1, RAB3A, CDKL3, TRPC4AP, PPP1R14B,
LMAN2, APTX, RECQL, GOLT1B, RAB4B, SLC25A25, NAIF1, LTA4H, TNPO1, DDX50, CHCHD4, HSPBAP1, ZNF564, SARNP, ORMDL2, KRT8, SLC26A2, CLCN3, SHKBP1, ITPRIP, SLC67A1, ZNF274, UBE2B, PCBP3, BMAL1,
ABCB6, SDSL, PXMP4, SHC1, PTPRM, COPS7B, NPTN, GPR108, SRPK2, SLC25A42, SERPINB8, ZNF219, ACTL6A, CENPA, AAK1, NRL, SFPQ, FANCF, VPS35L, ZNF574, RALB, ATP6V1G1, CGGBP1, CD59, ZSWIM3,
ACOT8, ZNF555, PRMT1, TOB1, PHPT1, AP2A1, HMGB1, BAX, RPUSD4, SIRAL1, DCAF11, JUP, HLTF, KBTBD6, FLAD1, IQCN, VOPP1, MICALL1, DYNLT4, TMEM45A, ANXA4, SRPX2, NFATC2, AP2S1, NBR1,
TPD52L2, PAN2, H2AC15, RCAN1, PRKACA, NARF, EMP1, SPAG9, SIRT2, NFKBIB, LPXN, RMI1, HNRNPK, SPATA1, GNG5, NEK10, SAV1, ZSWIM4, MCCC1, GSPT1, BOLA2-SMG1P6, COMMD9, TOM1L2, DRC3, YBX1,
DDX60L, NBEAL1, SLC35A5, ATG3, CALR3, C19orf44, LYPLA2, PLEKHG4, NCEH1, KATNB1, H4C3, UGP2, SLC39A1, RUNX1, TOMM40, ETV5, TBC1D22A, PISD, JMJD1C, BCAS3, MCOLN1, PTP4A1, OSGEP, APEX1, MRPL34,
FMC1-LUC7L2, FMC1, SGMS2, VWA5A, CHCHD6, NPAS1, COQ7, KPNA7, BTBD19, COQ8A, SYBU, STX18, RND1, MDC1, ZFYVE21, XRCC3, SPTLC2, COQ10B, GNAL, H2BC15, DAGLB, CENPM, FGF1, IFI16, ANKHD1-EIF4EBP3,
ANKHD1, DDA1, OSBPL2, HYCC1, MTR, RPS29, PDE6D, ACYP2, DDX19B, RRAS, ANKRD39, IBTK, CCDC198, SMTN, COL7A1, OPA3, ZSWIM1, MTRF1, STT3A, ANKRD1, SYNE3, HDAC7, WDR45, TMEM205, CCDC159,
UFD1, CDC45, TMEM217, TBC1D22B, RNF168, PNKD, H4C8, MIDEAS, CYP19A1, RFWD3, PPIA, TCERG1, DCAF15, PWWP2A, PACSIN2, CRABP2, CASP8, KANSL1, COPZ1, NDUFS7, MCL1, ATP8B3, CCDC61, KLHDC10, GABARAPL1,
FOXA1, TTC6, PURB, GPR137, INCENP, PPP1R11, TCF19, F3, EVI2B, CCHCR1, ENKUR, AAMP, ZNF623, PSMA5, CHAF1A, SHC4, TBC1D10B, MYL11, TMEM259, NKIRAS1, WHAMM, H3C15, H3C14, SPAG7, OGDH,
ACTR1B, TMEM161A, NUCB2, SH3D19, TICRR, SLC39A3, MPV17L2, TTC39A, ERBB3, CMSS1, TPCN1, DRC10, SRGAP2, RUMY1, CHD6, TCEANC, PNPO, TMEM18, NLK, POLG, PODNL1, TNFRSF12A, POC5, MTFR2, NDRG1,
IL6R, ZNF774, SACK1D, PLEC, SFXN5, EIF3F, HPD, TMEM94, UBE2C, LZTFL1, MTMR2, HNRNPL, SH3BP4, SPC25, HOMEZ, USP16, CUTA, ZNF654, F11R, UNG, ITPKC, RBM42, SSR3, KIAA1217, ABT1,
AMDHD2, ACAP2, AHCYL1, IKBKG, UVRAG, MFSD12, ANXA3, LEKR1, AK2, SRSF2, MFSD11, RUMY3, BLTP3B, PAFAH1B2, BCL2L13, CREB3L2, CYP2R1, LAPTM4A, RBM15, IGFN1, KNL1, KANSL2, ZBTB3, CKS1B, PTBP1,
PSAT1, TPM2, RTTN, P4HTM, UBE2Q1, NGDN, CLPB, LAPTM5, INTS4, TPP1, RPL18A, DIAPH3, RNASEK, PSORS1C1, MACO1, SYNPO, KMT2E, SPRYD3, MED24, ZNF235, AARS1, CENPF, TMEM60, SLC49A4, PHTF2,
WBP1, HEXIM2, GATAD2B, MTRNR2L9, TRAFD1, UBALD1, DENR, CHN1, ENO1, ACAT2, ADNP2, PAF1, MGAT5B, AHI1, ERI3, OXSR1, ATP5IF1, ABCA7, PEMT, H2AC4, NRDC, JPT1, NUMB, CLN3, HNRNPAB,
MPRIP, CYTH2, FCRLB, ZNF691, HPS5, GTF2H1, KCTD20, LENG1, ARL17B, ARL17A, IQCF1, RAET1L, ZNF92, USP3, EXOC4, HSPA13, PIP4P1, MAD2L1BP, EFNB2, NCDN, KIAA0319L, XAB2, IGF2BP2, UNKL, KIAA0319,
YPEL5, HSPA5, KDM4B, ADGRF3, AGPAT1, LSMEM1, LCA5, MPZL1, H2AX, ZNF138, SRI, RBBP5, BAIAP2, TUBB6, ZNF775, DCAF7, ALDOA, TMPRSS9, TANGO2, SNRPA, IFRD2, TUBB3, SMAD3, PSMD9, ZNF430,
ZBED5, PSAP, ATG5, AMPD3, SRGAP2C, RUMY2, RNF10, GOLGA3, NAA16, CEP164, AGPAT4, NOL6, HIBADH, SLC33A1, UBE2D1, ACTMAP, SEL1L, PYDC5, IMMP1L, ELP4, CNEP1R1, MTOR, PITRM1, GTF3C5, ROGDI,
PLPBP, MGST3, VAV3, RANGAP1, HSP90B1, KPNB1, CA13, FAAP24, CEP89, GOLPH3L, EVI5L, TRAPPC2L, GALNS, SPSB3, TTC39C, BMS1, STMP1, ADGRF4, CCNG2, PAK6, DGCR8, PXT1, SH3TC2, PPP1R15A, APOBEC3B,
RAPGEF3, DPP9, LOC388282, RNF5, METTL13, SLC39A13, KCTD9, CDCA2, MAP7D1, INPP5B, WDR62, THAP8, PRR14, MFSD1, PRMT5, EIF5A2, ELOC, RAB29, ZNF436, FNBP4, ECM1, BACH1, KMT5A, SRP68, PGD,
BAZ1B, CHI3L2, MDM2, ATF4, BCL2L1, SRGAP2B, RUMY4, PPP2R5A, NOLC1, ZYX, SEC14L1, WDCP, HAGH, FAHD1, LAMTOR4, BLCAP, IER5L, OSGIN1, MRPS15, CLU, RAD51B, PSMD4, SLC9A8, RASGRF1, ATG9A,
ANKZF1, DUSP10, PANK4, DCTN4, DDX49, COPE, SESN2, CSTF1, AURKA, MXD1, LRRFIP2, TCF3, PCNX3, SPPL3, CETN3, NEMP1, AKT3, SLC36A4, MAN1C1, MATCAP2, RBM14-RBM4, RBM14, MIR3667HG, MYL6B, BCAT1,
MANF, RRM2, HDAC1, PPP2CA, ISOC2, ANLN, TSACC, CCT3, SPOP, MAML1, CRKL, CKAP5, TARBP2, MFN2, HSF2, FAM117A, HES4, GLIS1, LOC101928841, CEP131, IFTAP, ARVCF, NFE2L1, ILF3, ERCC2,
PHF19, PRCC, MSMO1, DEDD2, MYG1, PMF1-BGLAP, PMF1, C1orf226, SLC35G2, RMND5A, POLR1D, LNX2, PCLAF, HEXB, MARCHF2, TNFAIP3, RIC8B, ANP32A, CDC25C, SLC2A14, DDIT3, WDR59, WRAP53, TXNDC15, COPS4,
TP53, NFX1, MORF4L2, ANKRD40, SEC24A, ATPAF2, RHPN1, PRNP, PRR13, ETS1, CAMKK1, FAM111B, EIF3J, ACVR1, CALCOCO1, DUS4L-BCAP29, DUS4L, ZFP91, CXCL8, ANAPC10, ABCE1, TK1, AMT, ATP6V1C1, BCAR1,
GBF1, CHCHD2, ZBTB40, SLC50A1, HSD17B8, H2BC26, H2AC25, TMEM265, LAMTOR1, DGLUCY, DYNC1I2, DSTYK, H3C4, ZNF562, YIF1A, TMBIM6, ST3GAL5, PDXP, VPS26B, NCAPD3, USP54, TGFBR2, FILIP1L, ANKRD54, TMPO,
POLD4, H2BC8, H2AC8, ZMYM2, CANX, PKP3, C2orf42, VAMP5, SMDT1, CEP135, DEDD, TPX2, TLN2, ZNF473, VRK3, MAST4, H4C5, H2BC21, H2AC20, CACUL1, RASSF7, LMNTD2, DNAJB2, PAAF1, OSBPL7,
MRPS30, ZMYM5, POLR3E, PANK2, SETD5, GTPBP2, PPCDC, CCL26, OS9, ZNF227, LAMC2, TGIF1, UBE2I, STX5, PHACTR4, METTL17, SPINK13, KSR1, KCTD2, ATP5PD, TCP1, RPS6KA5, MRPL18, LOC100996750, KRTAP4-7,
TMIGD3, HMGA1, JAK2, TIMM44, RRBP1, FBXO46, LYPD1, CD109, CCDC77, SGTA, GRSF1, TDP2, APP, ACOT13, SRP9, KRTAP4-9, FBH1, ANKRD16, ADIPOR1, TMEM53, ARMH1, ABL2, ATF7-NPFF, ATF7, MAFF
